GW621431X
Homo sapiens, DSigDB

Evidence: kinase inhibitor profiling, GSK panel

Targets (1):
- FLT3 (fms related receptor tyrosine kinase 3): 12.85% of control activity at 1uM
